WAY-313818
Homo sapiens, Probes & Drugs

Targets (4):
- TSHR (thyroid stimulating hormone receptor): biochemical pActivity 4.6
- LMNA (lamin A/C): biochemical pActivity 4.5
- RORC (RAR related orphan receptor C): biochemical pActivity 5.55
- LEF: biochemical pActivity 5.3
